Organism: Homo sapiens
Source: miEAA, miRWalk GO mature

microRNAs (12):
hsa-miR-101-3p, hsa-miR-124-3p, hsa-miR-25-3p, hsa-miR-31-5p, hsa-miR-361-5p, hsa-miR-215-5p, hsa-miR-221-3p, hsa-miR-22-3p, hsa-miR-93-5p, hsa-miR-128-3p, hsa-miR-192-5p, hsa-miR-23a-3p

microRNA set: GO0045046 protein import into peroxisome membrane
